# nuclear lumen

Organism: Homo sapiens
Source: Harmonizome dataset COMPARTMENTS Curated Protein Localization Evidence Scores
Set type: cellular component
Association: protein-cellular component associations by integrating evidence from manual literature curation
Measurement: association by literature curation

The volume enclosed by the nuclear inner membrane. (Gene Ontology, GO_0031981)

Genes (2162):
NSRP1 FBL PHACTR3 OIP5 DAG1 NPM2 NACC1 KRR1 PIMREG DUX4L6 PHAX SAP30 MCL1 ILF3 ILF2 TGS1 ANKS1B PAXIP1 MPHOSPH8 MPHOSPH6 MGA NUP107 XRCC5 XRCC6 MACROH2A2
BACC1 ELP4 ELP3 KLHDC3 ASXL2 HIRA MMS19 EAF1 EAF2 FOXF2 RDM1 MEAF6 ZNF655 WDR12 SSRP1 MPHOSPH10 NXF2B EXOSC10 EEF1A1 ZFHX3 TRIM8 NFYC NFYB NFYA SKIL
AEN ERCC6 FMR1 RGS2 H1-3 H1-1 H1-5 GTF2H3 GTF2H2 GTF2H1 GTF2H4 NCOA6 TRAIP FANCG FANCE FANCC FANCB FANCA FANCM FANCL AFF4 AFF2 PHF20 RPAIN PNO1
RPAP2 INSM1 POGZ TP63 CRNKL1 SUPT5H TSPYL2 RRP1 RRP8 PPID TDP2 RBM27 RBM25 MLXIPL SRSF10 HNRNPR C1QBP MKNK2 MAPT SUPT4H1 EED SGF29 DROSHA CDCA8 RELA
KLK6 NOAZFP TEX10 PATL1 GPS2 WBP4 MORF4 TGFB1I1 NBN DIS3 ADARB1 SNW1 PINX1 AEBP2 INO80 NUP153 CTC1 ANP32E CTCF SFR1 OGT FOXE3 SKI PHF8 PHF6
PHF2 RPS25 ATRX CHMP1A SNAPC4 APBB1 WDR5 WDR4 CHRAC1 PRMT2 PSKH1 CBX8 CBX7 CBX4 CBX3 ERCC8 ERCC1 ERCC2 ERCC3 ERCC4 CASP8AP2 ABL1 HNRNPK HNRNPF TADA1
TADA3 HIPK2 GAR1 AHCTF1 DCAF7 POLR3F POLR3G POLR3D POLR3E POLR3B POLR3C POLR3A POLR3H URI1 EEF1G RPL3 FEN1 SCX PRKDC REST PHF21A VPS25 CCAR2 MTREX ZMIZ2
DHX15 DGCR8 HSPA1B HSPA1A ELP1 DKC1 GCOM1 MEN1 TADA2A CNOT12 UHRF1 DSCC1 RB1 NUDT16 GATAD2A ARL4A SPOP S100A16 SYNE1 SYNE2 DAPK3 MYBBP1A CERKL HDAC1 HDAC3
HDAC2 HDAC5 HDAC6 HDAC9 HDAC8 HDAC11 HDAC10 RSL1D1 POLE3 ZNF703 ZC3H14 DHX9 NUP98 NUP93 PHLDA1 SMAD3 PLRG1 TCEA2 LEO1 RBMXL1 PNN CHFR MECOM CLIC4 CDC5L
SBDS NSUN2 PAGR1 BRD8 BRD4 BRD1 SRRM1 SRRM2 PLSCR1 MAU2 CSNK1A1 GFI1B MAGEA2B NPAT LMNA COIL RUNX1T1 SPTBN4 RPA4 RPA1 RPA3 RPA2 RREB1 MACROH2A1 NMD3
MSL2 POLDIP3 SAP130 MORC3 DFFA DFFB NEK6 PYHIN1 SARNP JMJD6 TBPL1 KRT18 NDUFA13 CLK2 CLK3 ZNF473 TRRAP TAF7 TAF6 TAF5 TAF4 TAF3 TAF2 TAF1 TAF9
ARFGEF1 FIGLA LIN28A KIF4A WDR74 PRPF3 PRPF6 PCF11 SMNDC1 TRIM27 TRIM22 PSPC1 WDFY3 EXOSC9 EXOSC2 EXOSC3 EXOSC1 EXOSC4 EXOSC5 NOC2L IFI16 USP22 MAEA FBLL1 SP100
PARN DDX5 DDX1 ZNF217 IPO5 STOX1 NIFK DDX39B ACTB NOP58 CBFA2T3 SUPT7L PIN1 PIN4 ZBTB1 MED30 CASC3 FGF13 GEMIN7 RAD1 ZC3H8 GCM1 MED23 RPRD1A RPRD1B
ZNF66 NONO PARP1 ANKRD2 RCC1 RCC2 TIMM50 MSL3 AKAP8L CCNH PIAS2 GEMIN6 GEMIN4 GEMIN5 MCRS1 SLX1A EIF3E NOL11 NXF1 NXF2 NXF3 USPL1 CSTF2 SYMPK CDC14C
CDC14B UCHL5 SETD1A SETD1B HNRNPH1 HNRNPH2 WRN RPRD2 KLHL20 POLE CREB3 NUDT21 SPIN1 LAS1L RBM15B YEATS4 STN1 NELFB NELFA NELFE XPO1 XPOT GIT2 SPARC NFRKB
MSL1 NOLC1 DPY30 TAF5L MED1 MED4 MED8 TCF3 PITX2 TOPORS KAT2B KAT2A NFE2 CIRSR PRPF19 POLR1C POLE2 ELL3 ELL2 TPR SET TP53 POLE4 TOP2B TOP2A
SDAD1 NUMA1 DGKQ DDX54 CENPF CENPW DHX33 EZH1 EZH2 PHB1 KANSL3 KANSL2 KANSL1 RBM39 TP53INP1 TP53INP2 ANG C6orf89 MRM2 RAD51 CORO2A STK35 STK38 PHF5A UTP4
SNF8 BRPF3 BRPF1 SP3 VCX MYO1C WRAP53 CHD4 CHD7 CHD6 CHD8 CDC73 BRF1 CDK12 CDK13 DDX20 AFF1 DAXX GET3 UBE2I C1D RNF4 RNF2 PRPF40A ACTR8
ACTR5 PELP1 SINHCAF URB1 RUVBL1 RUVBL2 ZNF346 RPS3A YY1 PLK3 PCGF2 TAF1B CBY1 CPSF7 CPSF6 CPSF4 CPSF3 CPSF2 CPSF1 MDM2 SRP68 MTA2 POLR3GL FBXW7 PYM1
KAT8 KAT5 KAT7 ASCC1 KIF20B MKI67 ATF7 MDFIC SENP3 BHLHE40 PPP1R8 NAA15 BIRC5 EIF6 FMN2 GFI1 HINFP PSIP1 SCAF8 RBM4 RBMX ALYREF SIRT1 SIRT7 SIRT6
KDM6A SWI5 CIITA ATN1 ACIN1 MED11 MED12 MED13 MED14 MED16 MED17 MED18 HMGA1 APTX APEX1 KMT2B KMT2A KMT2E LRPPRC PML NCBP2 NOL9 NOL8 NOL3 ABCF1
LRCH4 OGG1 NCOR2 NCOR1 LMO4 PSMC5 WT1 PHB2 SPIDR MATR3 THRAP3 RCHY1 SQSTM1 EPC1 EP400 WTAP MED7 RNF169 ATXN7 ATXN1 RNPS1 TERT PNMA1 SRP19 DMAP1
FTO ATXN7L3 SUZ12 SON SUV39H1 ISG20 CXXC1 MAGEA2 THAP7 TRIM16 DDX42 ATXN2L PPARGC1A PPARGC1B RBPJ NEK11 IKBKE DYRK1A MTDH EPAS1 H1-0 FIGNL1 PRPF31 CTR9 ELL
NPM1 WDR82 E4F1 USP28 SMN2 POLA1 SMN1 MED29 MED21 MED20 MED22 MED24 MED27 PARP2 RBM11 RBM14 RBM19 RBBP6 MMS22L STAU2 SMARCAD1 RCOR1 STRA13 ELF4 HLCS
FRG1 BOP1 SRSF6 SRSF1 SRSF2 SRY LORICRIN NTRK1 SAP18 NHP2 AKAP17A AKAP8 GZF1 NUCLEOLIN GUK1 ATR SYCP2 NSMCE2 RRP36 ZRANB3 DNMT3A SNRPC DDX47 PTEN HINT1
E2F6 U2AF2 TBP SLX4 RTCA RBBP7 RBBP5 RBBP4 MIER1 TENT4B H2AB1 MLLT1 MLLT3 OASL PEX2 RPS13 RPS10 RPS15 RPS14 RPS19 CENPS EIF4A3 TFPT FAAP20 LRWD1
MBD1 ZBTB16 TRIM69 KIN CLEC3B INO80E INO80B INO80C TAF6L MAX ERI1 UTP20 TBL1X SUB1 ANXA11 DEDD2 CIAPIN1 PA2G4 POLR2E POLR2D POLR2G POLR2F POLR2A POLR2C POLR2B
POLR2L POLR2I POLR2H POLR2K POLR2J SIN3A SUMO1 SUMO2 ING4 ING5 ING2 ING3 DEPDC1 ENY2 ICE2 ICE1 CDK2 CDK4 CDK7 CDK8 CDK9 SUPT3H RPL11 TOP3A MORF4L2
TBL1XR1 NUP205 RTF1 JAZF1 FANCF ADAR SF3A3 CCNT1 CHTOP COP1 RFWD3 MNAT1 SART3 FAAP24 RNF20 TAF8 DDX11L8 MYO6 NELFCD TOPBP1 XRN2 POLD3 ORC4 ORC5 ORC2
ORC3 ORC1 ALKBH5 THOC1 RECQL5 RBM4B CHEK2 CHEK1 GCFC2 VCX3B PPP1CB PPP1CC PPP1CA CREBRF SETX PBRM1 DDX11 DDX18 TRIP12 SFPQ LSG1 FYTTD1 METTL3 HCFC1 RPF1
POP1 POP5 NCAPD3 ZNF350 SMC3 SMC2 SMC5 SMC6 STRN3 DDX3X MYC MYB ALOX5 LSM10 CCND1 CCND2 TAF13 TAF12 TAF11 TAF10 TEP1 MAPK7 PAF1 KAT6B KAT6A
L3MBTL1 HJURP ACTL6A HSPA8 CEP85 TOP1 FOXC1 SRPK1 PES1 SKIC8 TONSL MED26 BLM ZPR1 RPS7 RPS6 RPS2 RPS9 ZMYM2 ASH2L CREBBP TAF9B SF3B1 RLIM CWC22
JADE3 JADE2 JADE1 SHQ1 NOC3L H2AB3 H2AB2 ZNF224 BAGE3 SATB1 PIP5K1A PHF12 UBN1 AK6 BRIX1 HAT1 RRS1 USP3 USP7 NOM1 TCOF1 CKS1B PHOX2A PHOX2B NR1D1
NR1D2 RAD9B RAD9A ERGIC2 CALM2 CALM3 CALM1 LYAR HOXA11 TDG DDIT3 KDM1A PSMB9 PSMB8 PSMB7 PSMB6 PSMB5 PSMB4 PSMB3 PSMB2 PSMB1 NACC2 BEX1 PPP3CA PPP3CB
FBXO11 BCLAF1 H2BC26 MAP1S PCNA NDEL1 CCNA2 CCNA1 RSRC1 XRCC1 XRCC4 OPTN HES1 ELP2 ASXL1 ZNF415 EZR TFAP4 FOXF1 RNGTT NOTCH4 NOTCH1 NOTCH2 NOTCH3 SNRPD3
SNRPD2 SNRPD1 EHMT1 EHMT2 AGPS NSD2 ANAPC1 ANAPC2 ANAPC5 ANAPC4 ANAPC7 PSMD14 PSMD11 PSMD10 PSMD13 PSMD12 MOB2 RFC2 NLE1 THRB THRA TAF4B INTS11 MRPS9 H1-4
H1-2 SMARCC2 SMARCC1 YBX1 NCOA2 NCOA1 RIF1 ERF HAND2 IPMK PGR UBA52 FANCI HNRNPA3 HNRNPA0 HNRNPA1 TYMS CTSB UBA2 PWP2 PWP1 JARID2 IP6K2 IP6K1 KATNBL1
NR5A2 NR5A1 NR6A1 FXR1 NUDC INTS12 INTS10 TXN2 AGAP2 BASP1 PPIH PPIG RASL11A RBM28 RRM2 RRM1 TSR1 SRSF11 SRSF12 RAN USP36 HNRNPL ABCB8 SNRNP200 ZNF274
MAML2 MAML3 MAML1 TEAD3 TEAD2 TEAD1 TEAD4 MAPKAPK5 MAPKAPK3 MAPKAPK2 CCDC106 XBP1 KDM2A FOXM1 UBTF CDCA5 RSF1 HDGF ZNF593 NCAPH2 MAD2L2 EGR1 MLIP PRDM9 WAPL
WBP2 NFKB1 NFKB2 DDX24 TUT4 BMS1 MRI1 NFATC1 NFATC2 SRRT ALKBH2 ALKBH3 CDKN2AIP HELQ CLSPN FOS ZNF143 ZNF146 MAGOH NANOG MAPK3 MAPK1 MAPK8 MAPK9 STAT5B
STAT5A ANP32A PRIM1 PRIM2 DAB2 NASP HCLS1 KRI1 C2CD4B RPS26 RPS23 SNAPC3 SNAPC2 SNAPC1 SNAPC5 VHL WDR3 SLC29A2 GNL3L RFC5 RFC4 RFC1 CBX6 CBX5 CBX2
CBX1 ERCC5 ZFPM2 NIPBL BCL2L1 SLAIN2 ARPP19 HNRNPU HNRNPM HNRNPC HNRNPD SRP54 SPATA2 H4C3 H4C2 H4C1 H4C6 H4C5 H4C4 H4C12 H4C11 H4C9 H4C8 H4C13 CTBP1
CTBP2 GTF3C1 GTF3C6 GTF3C5 GTF3C4 ABTB1 RPS6KB2 XAB2 POLR3K FOXJ2 EEF1D RPL9 RPL4 RPL5 ZNF622 PRM1 PRM2 CAMK2D CAMK2G CAMK2A CAMK2B PTF1A KLF4 KLF1 RARA
RARB MCM8 CCAR1 ZFPM1 NOP14 EDF1 SUPT16H NUP214 NOP53 RPP40 MXI1 AHR TADA2B NR2C2AP GPBP1 UHRF2 KNL1 FHL2 RAD51C RAD51B DNA2 TP53BP1 KLHL7 DDB2 BMAL1
PSMD8 PSMD5 PSMD4 PSMD7 PSMD6 PSMD1 PSMD3 PSMD2 KDM7A YEATS2 HDAC4 HDAC7 CDT1 POLD4 CEBPB MAN1A2 RARG MALT1 STON2 RGS14 RGS12 UTP3 HIF3A RNF111 XPC
NOP2 SMAD9 SMAD5 SMAD7 SMAD1 SMAD2 TCEA1 RFX3 PUM3 NSUN5 ZSCAN4 SUPT20H AKIRIN2 PRKACB SCAF11 GTF2F1 GTF2F2 H3-5 H3-3B H3-3A MYF5 MYF6 MYOD1 H1-7 SPG11
FOXH1 STAT6 SPTBN1 PHC1 PHC3 PHC2 H2AX H2AZ1 NCAPG2 PYCARD UBE2D2 UBE2D3 UBE2D1 NUFIP1 FBXO32 CDCA7L MRPL40 WDHD1 AURKB ACADVL LMNB1 ACD CLP1 SPATS2L NGFR
FUS SMARCE1 RORC RORB RORA KPNA7 KPNA5 KPNA4 KPNA3 KPNA2 KPNA1 LIG4 LIG1 LIG3 PSMA3 RIOX2 ELANE SNRPB2 FOXO1 PRPF8 PRPF4 TRIM28 UTP11 GTF3A MAPK14
MAPK10 MAPK11 MAPK12 USO1 MRTO4 ESCO1 AK9 TBCA TULP3 PSMB10 SKP2 SKP1 TFIP11 H3C2 H3C3 H3C1 H3C7 H3C8 H3C4 H3C6 H3C12 H3C10 H3C11 PRRX1 TXNL4A
SLC7A5 IPO4 NRBP1 CMPK1 RAD21 NR2E1 NR2E3 PAFAH1B2 NOP56 ETS2 ETS1 JUN REV1 NPAS2 SNRNP40 PURB PURA UBB UBC MED31 H2AC25 FGF18 TMX1 H3-4 DUT
TFDP2 TFDP1 MIS18A ZBED1 PTBP1 RFC3 ANKRD1 GATAD2B CHAF1A CHAF1B IPPK PTPN2 PTPN6 PSMA2 PSMA1 PSMA7 PSMA4 PSMA5 FOXO3 FOXO4 CCNC CCNO CDC25C CDC25B CDC25A
A1CF POT1 PIAS1 PIF1 SMG6 GRWD1 HMGB2 HMGB1 KIF18B EIF3A BARD1 DBF4B DNAJB9 SAE1 POLR1F HOMEZ RBM8A CASK TTF2 TTF1 POU5F1 MRGBP CPT2 CDC27 CDC26
CDC20 LIN54 LIN52 PPP1R12A PPP1R12B NEDD4L BANF1 DDX52 DDX50 DDX56 EGLN3 EGLN2 FAAP100 GTF2A1 GTF2A2 CSTF1 CSTF3 BPTF RBX1 JMJD1C HNRNPUL1 TXN TCF12 POLB PSMD9
POLI POLH CDC23 NLRP5 SNX15 CTDSP2 NEUROD1 STAG2 STAG1 HMGA2 HAX1 UPF3B IQSEC1 XPO5 XPO6 TBL3 MED6 MDN1 UTP18 PITX1 CSTB SMARCB1 MAFK MAFF MAFG
GPRC5B RCN2 KMT5C SMC4 TRAF6 PABPN1 POLR1A POLR1B POLR1D NR2F6 NR2F1 NOCT SNAI2 SUGP1 MAP3K7 KMT5A RRM2B MASTL CCDC86 SNRNP70 IDH3G ARID5A CENPO CENPN CENPK
CENPI CENPH CENPU CENPQ MIF4GD DHX38 CABIN1 NR4A2 NR4A3 NR4A1 TENM2 TENM1 RXRG RXRA RXRB FTSJ3 RAD52 RAD50 INTS3 INTS2 INTS1 INTS7 INTS6 INTS5 INTS4
INTS9 INTS8 SURF2 SURF6 UTP6 MAP2K3 MAP2K6 PSMF1 TBXT CSNK2A1 ETV4 ETV6 SP1 ZC3H15 XPA HMG20B CREB1 LARP4B TUBG1 MRPL23 MYO16 MYO10 SMAD4 DR1 TERF2
TERF1 CHD3 CHD5 CHD9 CAPG PRDM16 MPG MCPH1 REPIN1 RRP1B NOVA1 BRF2 RRP12 RRP15 ACAT2 PRKAA2 ITGB3BP DDX23 DDX21 SPEN NMNAT1 H2BC18 H2BC21 MGMT RNF8
CDKN1B CDKN1A S100A3 URB2 GMNN KIF2B ENSA BRCA1 BRCA2 KIF23 SMURF1 SMURF2 SYCE3 GTPBP4 TIPIN PLK1 PLK4 POLQ PCGF5 ZBTB33 ZBTB32 SMC1A TRIM41 PFDN2 HMGN5
EFTUD2 DBF4 CCNE2 CCNE1 WWTR1 BMAL2 GABPA NOC4L GLIS2 SREBF2 SREBF1 DIMT1 RPS6KA1 RPS6KA2 RPS6KA3 RPS6KA5 RPS6KA6 PPP2R3B TJP2 CHCHD1 PNKP CTDP1 H4C16 WDR55 TLK2
TACC2 KIF20A RPL36 RPL34 RPL35 ATF4 ATF6 ATF1 ATF3 ATF2 SENP5 SENP2 SENP1 TRA2A DNTTIP1 DNTTIP2 CD2BP2 PMF1 GCKR NAA16 NAA10 UBE2C UBE2T HAUS7 H2BC5
H2BC6 H2BC7 H2BC8 H2BC1 H2BC3 H2BC4 H2BC13 H2BC14 H2BC15 H2BC17 H2BC9 H2BC10 H2BC11 H2BC12 TNFAIP1 EBNA1BP2 H3C13 H3C14 H3C15 REL RBM5 CAD MRE11 VRK1 NR2C2
NR2C1 FBXO5 TAL1 YWHAZ SIRT2 KDM6B TNFSF13 TNFSF12 CCT5 STAG3 CTNNB1 IMP3 IMP4 KHSRP TIMELESS FANCD2 EP300 MED10 MED15 SLC30A5 ESRRA ESRRB RPP38 NSMF RPP30
NCBP1 ZNF45 LIN37 NOL4 NOL6 CDC45 CDC40 MEF2C MEF2A TTN PQBP1 SLBP HIF1A PRKAB2 PAX4 PAX6 PAX8 NRBF2 PEX14 LMO2 ATPAF2 PSMC1 PSMC2 PSMC3 PSMC4
PSMC6 SAP30L MCM7 MCM6 MCM5 MCM4 MCM2 PKMYT1 VDR SART1 ZBTB42 TREX1 NF2 ATXN3 NIBAN2 SNRPA1 USF1 CCNB2 CCNB1 TCF7L2 CASP6 CASP7 CASP3 AKT1 SRP14
NCF2 SMARCD3 SMARCD2 TNKS SOX18 SOX17 HES5 HES6 KPNB1 SLU7 LSM2 SMUG1 OSBP CRBN MUC1 TSG101 CXXC5 HOMER2 THAP2 FABP1 PPP1R9B SCMH1 TXNDC2 PRMT7 NUP50
NUP54 TRIM33 JUNB PPARG PPARD PPARA DDB1 H4C15 H4C14 N4BP1 HEATR1 DEDD GNL3 GNL2 H1-10 SDR9C7 ASF1A ASF1B PALB2 CUTC ARFGAP2 PPP3R1 BYSL BNIP3 TERF2IP
ESRRG ZNF506 NUAK1 POLA2 NR1H4 NR1H2 MED25 SEPTIN7 SEPTIN2 ZCCHC7 ARID3A RAE1 MUTYH BTN3A3 GRHL1 NR3C2 NR3C1 DTL RRN3 P3H4 BCAR1 SOX2 CRTC1 NUSAP1 NR1H3
GOLGA3 RAD23B CAMK4 MCM10 SIX1 FAM32A MYBL2 PSMA6 SRSF5 SRSF4 SRSF7 SRSF3 SRSF9 SF3B3 HNF4G HNF4A CRY1 WEE1 DNAJC8 ATM TAOK2 SERGEF ERBB4 CDC16 DPF2
SNRPN SNRPB SNRPA SNRPF SNRPG SNRPE PRKAG2 DDX46 ELAVL1 HINT3 E2F5 E2F4 E2F3 E2F2 E2F1 SNORA25 U2AF1 GTF3C3 GTF3C2 RBBP9 RBBP8 RBM34 NARF PPP2R5D FOXD3
THUMPD3 NKX2-2 NKX2-1 CDC6 CDC7 TINF2 DMP1 TLE3 TLE2 TLE1 TLE4 MBD4 MBD3 MBD2 REXO2 REXO4 FIGN IRF3 IRF2 IRF1 IRF7 IRF9 ZBTB17 ZBTB18 TRIM68
NRF1 PARK7 MAD2L1BP SMARCA2 SMARCA4 SMARCA5 CUL1 CUL2 SP140 NR1I3 NR1I2 SIN3B ZNF638 UBLCP1 CDK1 PRKCA PRKCD RPL13 RPL18 RPL19 KAT14 DMC1 CENPC CENPA CENPP
ARID4A BAZ2A SPRTN LEF1 IVNS1ABP BMI1 GHRHR SF3A1 SF3A2 ARNT CCNT2 APOBEC1 PLCB1 ESR2 ESR1 TBX5 BDP1 HNRNPA2B1 PCBP2 PCBP1 LZTS1 AR IWS1 TIMM13 MYOG
RNMT STK24 KDM4A CRACR2A PSME2 PSME3 PSME1 MIS18BP1 NOP16 CDKN2A TATDN2 NFATC3 POLD1 POLD2 NUB1 ID1 ORC6 NR0B2 NR0B1 NLK ELOA ELOB ELOC PPM1E PPM1A
GINS2 GINS1 GINS4 VCX3A SOCS7 VPS72 PGRMC1 POLR1G RING1 FMR1NB GTF2E1 GTF2E2 FOXK1 METTL1 PDPK1 ZNF687 POP7 TXNRD1 UBE2E1 MCM3 POU2F1 SIVA1 KIFAP3 MBIP ANAPC11
ANAPC10 SPC24 MRPS31 LSM11 GATA6 GATA4 GATA5 GATA2 GATA3 GATA1 RPS27A TAF1C TAF1A CLOCK AATF ABHD14B KDM4C CARM1 LY6K ACTL6B PPP2R2A NTHL1 DAP3 SRPK2 NDC80
GCK SNAPIN PAPOLA RPL21 ACSL5 AP1AR EMG1 ZMYM4 GTF2B DHFR RSPH4A ATRIP HUS1 SF3B5 SF3B4 SF3B2 STX16 ESCO2 HEYL DUSP4 DUSP7 DUSP6 DUSP3 RBL1 RBL2
HEY2 HEY1 SP110 SUMO3 PDS5A PDS5B SPI1 RAD17 LDB1 LIN9 CDV3 GORAB FKBP6 SNU13 YAP1 ARID1A SUDS3 SAPCD2 MDC1 NHLH2 RPL10A USP1 TGIF2 TGIF1 NIN
STAT3 STAT2 STAT1 FZR1 NFIB NFIC CAVIN1 SYCE1 DLX5 TNKS2 ZCCHC12 RPS24 CITED2 CIB1 MSH4 TCF4 TCF7 POLR1E MIXL1 POLR1H SYCE2 RPS19BP1 TCF7L1 TP73 MLH3
MLH1 NKX2-5 NEXMIF SCRT2 RUNX2 RUNX3 MSH2 MSH3 MSH5 MSH6 PRKRIP1 RANGRF HOXA10 ZNF830 HOXB13 MEIS1 POU4F1 RBPJL CALCOCO1 H1-6 GTF2H5 LHX3 ZNF496 CTSV YWHAB
MAP2 TBX2 TTC21B ZNF335 TEX11 TEX12 ZEB1 GTF2A1L ZCCHC17 NFATC4 ALKBH1 NRIP1 HELT KANSL1L ANP32D BUB1 HUS1B CREG1 TAF7L SRA1 JAK2 RCOR2 EME1 SALL1 ABT1
ARNT2 SMAD6 RAD21L1 TFAP2D REC8 NEK2 LMNB2 PLA2G4C ONECUT3 MTOR HMOX1 CREM TRIM24 INCENP SUN2 POU3F2 POU3F1 PUS1 NPAS4 TFDP3 PIAS4 EIF3L MED12L HOXD12 SS18L1
GGN ASCL3 MED9 PRDX1 EYA3 MAFB SNAI3 DEAF1 SETD3 RNASEL CENPE ZNF768 KMT5B HAND1 ETV3 PBX2 PBX3 PBX1 LBX1 UBE2B MRO RNF6 HIPK3 HIPK1 SMC1B
CRX SGO1 MTA1 ATF5 BUB1B BSX UBE2A MIDN MED19 SKOR1 EPC2 TBX15 UTP15 AOPEP HORMAD1 PDLIM1 RYBP SUV39H2 DACH1 ZFP57 FIP1L1 BTD H2AC11 E2F7 RCL1
SNORA29 NPM3 AJUBA ECSIT CCNB1IP1 RNF212 MED28 FGF22 ZMAT3 ZNF326 SRF SYCP1 PKNOX1 MED13L DNMT3B DNMT3L E2F8 ZZZ3 TOLLIP CDX2 IRF4 SMARCA1 OLA1 ITFG2 MSX1
MSX2 RERE DMBX1 PRKCZ SETDB1 OXR1 SMCHD1 GSC GLI2 GLI3 BARX2 SYCE1L ITPR3 ITPR1 WBP11 POP4 HNF1B POU2F3 TAF1L HSPA2 RPL23 HR SEM1 CCNL1 BAZ1A
ADD3 MTF2 CARF GMCL1 LDB2 TPT1 SATB2 PHF19 ALX1 ALX4 BCL11A PROP1
